Arteriopathic disease
Homo sapiens, Enrichr library DisGeNET

Set type: genes associated with a disease
Resource: https://www.disgenet.org

Genes (66):
ABO, ACE, ACTA2, AGT, AGTR1, APOE, APOL1, CAV1, CBS, CD84, CDKN2A, CDKN2B, CETP, CHDH, COL4A1, CPB2, CRP, CYBA, CYP24A1, DYM, EDN1, EFEMP2, ELANE, ELN, ESR1,
F2, F5, FCGR2B, FCGR2C, FOXC1, GJA4, GPX3, GSTT1, HPGDS, IL17A, IL18, IL4, ITGA2B, LOC102724560, LPA, MMP1, MMP8, MMRN1, MTHFR, MTR, MYH11, NCF1, NFKB1, NOS3, NOTCH3,
OR10A4, PRH1, PRH2, S100A4, SAI1, SAMHD1, SELP, SERPINE1, SLC2A9, SOST, TCF7L2, TIMP1, UGT1A1, VEGFA, VKORC1, VWF
